BATF3 (basic leucine zipper ATF-like transcription factor 3)
Homo sapiens, ChEA3 tissue library, brain

Content: genes co-expressed with the factor in samples of this tissue

Co-expressed genes (300):
GLUD1P4, KRTAP19-5, ASS1P4, FOXL2, DPEP1, CD44, RP11-108N13.1, CD59, S100A10, ARF4P4, LONRF3, S100A6, ARSJ, NT5E, LGALS3, IL31RA, TAGLN2, ADAM9, OLFML3, IFI16, PPDPFL, ADAM12, GGTLC5P, RAB31, GSC,
RP5-1033K19.2, HRH1, RP11-328J14.2, LGALS1, HLA-DPA1, TCIRG1, EMP1, HLA-DRA, PLP2, IRAK1, FOSL1, GPAT3, BTBD1, B2M, EHBP1L1, TNFRSF12A, S100A16, CAV1, PKM, NIBAN2, CAVIN1, ANXA1, TRAM2, MTMR11, TLX2,
PIEZO1, COPZ2, AC004754.3, CD300C, NR3C1, STEAP3, ITGA3, OSMR, HLA-A, SEMA6D, PLOD1, RNF128, CAPN2, CSF1, AHNAK2, MT2A, SQSTM1, FAM120A, ANXA5, ASPH, ACTN4, RHOC, RP11-459D20.1, SLC4A2, CAPNS1,
SQOR, SSPN, GABRA5, HMGB3P19, HCG4P7, MYOF, GFPT2, GAS2L1, SBNO2, PFKP, TAP2, MCFD2, QPCT, ITPR3, KRT8P15, HLA-C, NDP, ITPRID2, TMED10, IQGAP1, FOXL1, RP11-467L19.11, PLOD2, MTMR8, TGFB1,
SYNJ2, BHLHE40, IGFBP6, GNG12, FXYD5, TLN1, CD164, EMP3, KIFC3, RP11-68L18.2, SLFN11, TRIM47, ADGRL4, ARID5A, SERPINB6, S100A11, HMGN2P18, ARHGDIA, CTSA, RAB10, ITGB1, ELK3, RAC2, ITGA5, UBASH3B,
TICAM1, CAP1, HLA-DRB1, MYOCD, TMEM158, PLEC, CAPG, HLA-DRB3, MXRA7, HTRA1, HGF, CD109, NRP1, RP11-350J20.9, FOSL2, CTD-2230M5.3, MSN, RP11-184B22.2, AP2M1, RP11-573D15.1, HLA-B, RCAN1, CAVIN3, HOXD11, SLC1A3,
CPNE7, DCBLD2, LAMC1, CSMD2, FURIN, ESYT2, OGFR, DPY19L1, ZBTB38, TMCO4, TAP1, LYPD1, RIN1, SPOCD1, SIPA1L1, GPD2, PLEKHG4, APOBEC3B, PGM1, ANXA6, ITGB3, SYNM, SPEG, CSPG4, BAALC,
TIMP1, VEGFB, FAM20C, CMPK1, EHD2, SRPX, MT1E, RP11-357K9.2, UGP2, XXBAC-BPG248L24.12, CCDC42, SHFL, CALB1, RPL23AP14, RPS6KA4, PMP22, ADRA1B, SEC61A1, NR0B1, DDR2, LIMA1, MBNL1, SLC25A43, WDR1, GSTO1,
FKBP1A, ANKRD24, PGK1, CTSO, HLA-E, ALDOA, PCOTH, PPAN-P2RY11, SH2B3, RP11-632K20.8, PLAU, PVR, F3, LRP10, TMPRSS15, ACADVL, NEK6, IL6, SPATA31H1, G6PD, CTSD, MMP2, TM9SF3, ANXA11, BHLHE41,
PCED1B, WWTR1, RAB1B, CCR7, KRT80, PYGB, INF2, THEM7P, RGS6, CMAHP, CD68, DSTN, LAMP1, NACC1, CD163L1, LMO2, S100A2, HEXB, DPP7, CTC-344H19.6, TAPBP, TM4SF1, CD74, GRN, TFE3,
TIMP2, ACTR3, SMTN, ACTN1, EPB41L4B, ADM, ZYX, ANKRD52, SEC16B, PSMB8, TMBIM1, CLIC4, TNFAIP1, TGFBR2, ECE1, HLA-DMA, GPC1, MYH9, GGT8P, LTBP3, TAB2, TMBIM6, LASP1, SLC6A6, CHPF2,
TGFB2, ARHGEF3, ATP2B4, TBX2, CTD-2282P23.1, ZNF436, HIVEP3, ATP6V1G3, MYLK, JADE2, XXBAC-BPG246D15.9, RP11-486B10.4, SEC14L2, LMO7, CRIM1, FTH1, ECM1, HOPX, GLIS3, CALU, PLOD3, MTPN, CLUH, ADAM15, KIAA0040
